Gene set: ACTBL2
Species: Homo sapiens
Database: Harmonizome dataset Pathway Commons Protein-Protein Interactions
Description: actin, beta-like 2.  (NCBI Entrez Gene Database, 345651)
Link: http://www.ncbi.nlm.nih.gov/gene/345651
Set type: interacting protein
Association: protein-protein associations from low-throughput or high-throughput protein-protein interaction data
Measurement: association by data aggregation

Genes (1268):
AAK1, AAMP, AARS1, ABCF1, ACACA, ACADM, ACAT1, ACLY, ACOT13, ACOX1, ACTA1, ACTA2, ACTB, ACTC1, ACTG1, ACTG2, ACTN1, ACTN4, ACTR3, AFDN, AGL, AGO1, AGO2, AGO3, AHCY,
AHNAK, AHSA1, AIFM1, AIMP2, AKR1C1, ALB, ALDH1B1, ALDH2, ALDH3A2, ALDH9A1, ALDOA, ALDOC, ALYREF, AMPD1, ANAPC1, ANK2, ANKFY1, ANP32B, ANXA1, ANXA2, ANXA4, ANXA7, AP2A1, AP2A2, AP2B1,
AP2M1, AP3D1, APLP1, APOBEC3B, APOBEC3C, ARF1, ARF6, ARG1, ARHGAP21, ARHGAP32, ARHGEF1, ARHGEF6, ARL2, ARPC1A, ARPC1B, ARPC2, ARPC3, ARPC4, ARPC5, ARPC5L, ARR3, ARRB1, ARRB2, ATG16L1, ATG3,
ATG4A, ATG4B, ATG7, ATP1A1, ATP1A2, ATP5F1A, ATP5F1B, ATP5F1C, ATP5MG, ATP5PO, ATP6V1B2, ATP6V1G2, ATR, AZGP1, BACH2, BAG2, BAG4, BAG6, BASP1, BCAS2, BCKDHA, BCL2L2-PABPN1, BCLAF1, BEND5, BIN1,
BMP2K, BOLA2, BRIX1, BRK1, BROX, BUB3, BZW2, C18orf32, C1QBP, C8orf33, CACYBP, CAD, CALD1, CALM1, CALML5, CALR, CAMK2D, CAND1, CANX, CAP1, CAPN1, CAPNS1, CAPZA1, CAPZA2, CAPZB,
CARM1, CAT, CBR3, CBS, CBX3, CBX5, CCT2, CCT3, CCT4, CCT5, CCT6A, CCT7, CCT8, CDC37, CDC5L, CDK13, CDK3, CDK4, CDK7, CDKN2A, CDSN, CELF2, CFL1, CFL2, CHD4,
CHTOP, CHUK, CIRBP, CIZ1, CKAP4, CKAP5, CKB, CLIC1, CLIC2, CLIC5, CLINT1, CLNS1A, CLTA, CLTB, CLTC, CLTCL1, CNGA3, CNN2, CNN3, CNOT1, COA6, COMT, COPB1, COPE, COPRS,
COPS5, CORO1B, CORO1C, COXFA4, CPA1, CPAP, CPNE1, CPNE8, CPSF1, CPSF6, CPSF7, CRKL, CSN2, CSNK1A1L, CSNK2A1, CSNK2A2, CSNK2B, CSTA, CSTB, CTNNA1, CTNND1, CTNND2, CTPS1, CTSA, CTSD,
CTTN, CUL1, CUL2, CUL3, CUL4B, CUL5, CUL9, CYP2C8, CYP4Z2P, DAB2, DAP3, DARS1, DAZAP1, DBN1, DCD, DCUN1D1, DDB1, DDOST, DDX1, DDX17, DDX18, DDX20, DDX21, DDX24, DDX27,
DDX3X, DDX41, DDX47, DDX5, DDX6, DENND3, DGAT2L7P, DGKE, DGKG, DGKH, DGKZ, DHRS2, DHX15, DHX30, DHX36, DHX57, DHX8, DHX9, DIAPH1, DIMT1, DKC1, DLAT, DLD, DLST, DMD,
DNAAF4, DNAH3, DNAJA1, DNAJA2, DNAJB1, DNAJC10, DNAJC7, DNM1, DOCK7, DOK1, DOK7, DPF2, DPY30, DSC2, DSG1, DSG4, DSP, DUT, DYNC1H1, DYNC1LI1, EBNA1BP2, ECH1, ECPAS, EEF1A1, EEF1A1P5,
EEF1A2, EEF1B2, EEF1D, EEF1G, EEF2, EFTUD2, EGFR, EIF2AK2, EIF2AK4, EIF2S3, EIF3B, EIF3F, EIF3I, EIF3K, EIF4A1, EIF4B, EIF4H, EIF5, EIF5A, EIF5A2, EIF5B, EIF6, ELAVL1, EMG1, ENAH,
ENO1, ENO2, EPB41, EPDR1, EPN1, EPPK1, EPRS1, EPS15, ERBB2, ERBB3, ERBB4, ERH, ERLIN2, ERRFI1, ESYT1, ESYT2, EWSR1, EXOSC1, EXOSC10, EXOSC2, EXOSC3, EXOSC4, EXOSC9, EZR, F7,
F8, FAM91A1, FARSB, FASN, FAU, FBL, FBXO25, FDFT1, FEN1, FER, FERMT3, FKBP8, FLCN, FLG, FLG2, FLNA, FLNB, FLNC, FLOT1, FLOT2, FN1, FNIP1, FOXK1, FOXK2, FSCN1,
FTO, FTSJ3, FUS, FYCO1, FYN, G3BP1, G3BP2, G6PD, GABARAP, GABARAPL1, GABARAPL2, GALE, GAPDH, GAR1, GARS1, GART, GDI2, GFAP, GGH, GLA, GLO1, GLRX3, GLUD1, GM2A, GMDS,
GMPPA, GMPS, GNAI3, GNB1, GNB2, GNB3, GNB4, GNL3, GPC4, GPC6, GPI, GRB2, GRSF1, GRWD1, GSN, GSTK1, GSTO1, GSTP1, GTF2B, GTF2I, GTF3C3, GTPBP4, GUCY2F, GYG1, GYS1,
H1-0, H1-1, H1-10, H1-2, H1-5, H1-6, H2AC1, H2AC13, H2AC21, H2AC4, H2AC7, H2AX, H2AZ2, H2BC11, H2BC12L, H2BC13, H2BC17, H2BC21, H2BC7, H3-3A, H3-4, H4C6, HACD3, HADHA, HADHB,
HAT1, HDAC1, HDAC2, HDLBP, HERC2, HLA-B, HMGA1, HMGB1, HMGB2, HNRNPA0, HNRNPA1, HNRNPA2B1, HNRNPA3, HNRNPAB, HNRNPC, HNRNPCL1, HNRNPD, HNRNPDL, HNRNPF, HNRNPH1, HNRNPH2, HNRNPH3, HNRNPK, HNRNPL, HNRNPM,
HNRNPR, HNRNPU, HNRNPUL1, HNRNPUL2, HP1BP3, HPRT1, HSD17B10, HSD17B4, HSDL2, HSP90AA1, HSP90AA2P, HSP90AB1, HSP90AB2P, HSP90B1, HSPA1B, HSPA1L, HSPA4, HSPA4L, HSPA5, HSPA6, HSPA7, HSPA8, HSPA9, HSPB1, HSPD1,
HSPE1, HSPG2, HSPH1, HTATSF1, HTR7, HTT, HUWE1, HYOU1, IARS1, IDI1, IGF2BP1, IGF2BP2, IGF2BP3, IGF2R, IGHG2, IGHM, IGKV1-5, ILF2, ILF3, ILK, IMPDH2, INA, IPO4, IPO5, IQCB1,
IQGAP1, IQGAP2, IQSEC1, IRGQ, IRS4, ITGA4, ITGA5, ITGAV, ITGB1, JUP, KANK2, KARS1, KBTBD6, KCNAB1, KCNH2, KCTD3, KEAP1, KHDRBS1, KHSRP, KIDINS220, KIF26A, KIF2C, KIF3A, KLHL12, KMT5C,
KPNA2, KPNB1, KRT1, KRT10, KRT13, KRT14, KRT16, KRT17, KRT18, KRT2, KRT24, KRT27, KRT3, KRT31, KRT33B, KRT35, KRT4, KRT5, KRT6A, KRT6B, KRT6C, KRT71, KRT75, KRT76, KRT77,
KRT78, KRT80, KRT82, KRT85, KRT9, KTN1, KYAT3, LANCL1, LARP1, LASP1, LBR, LCP1, LDHA, LDHB, LEO1, LETM2, LGALS1, LGALS3BP, LGALS7B, LGMN, LIMA1, LIN7A, LLGL1, LMNA, LRBA,
LRP1B, LRP4, LRPPRC, LRRC15, LRRC47, LRRC59, LRRK2, LSM12, LSM2, LTV1, LUC7L2, LYAR, MACF1, MAP1A, MAP1B, MAP1LC3A, MAP1LC3B, MAP1S, MAP3K1, MAP4, MAP7D1, MAPK1, MAPRE1, MARCKS, MARS1,
MASP1, MAT2A, MATR3, MCCC2, MCM2, MCM3, MCM5, MCM6, MCM7, MDH2, MDN1, MFAP4, MIF, MMP2, MOB1A, MOB1B, MOV10, MPP1, MPP2, MPRIP, MRPL13, MRPS11, MRPS14, MRPS17, MRPS18B,
MRPS22, MRPS23, MRPS25, MRPS26, MRPS27, MRPS28, MRPS34, MRPS6, MRTO4, MSH6, MSN, MTAP, MTHFD1, MTHFD1L, MTPN, MTREX, MYBBP1A, MYCBP2, MYH1, MYH10, MYH11, MYH13, MYH14, MYH2, MYH3,
MYH4, MYH6, MYH7, MYH7B, MYH8, MYH9, MYL12B, MYL4, MYL6, MYLK2, MYO1B, MYO1C, MYO3A, MYO3B, NAA10, NAA15, NACA, NAP1L1, NAP1L4, NAPA, NAPG, NARS1, NAT10, NBR1, NCBP1,
NCOA5, NCOA7, NDUFA2, NDUFA5, NDUFA9, NDUFS1, NDUFS3, NDUFV2, NECAP2, NEDD4, NEDD8, NEK1, NEK9, NFKB1, NHP2, NIF3L1, NIP7, NIPSNAP1, NIPSNAP2, NISCH, NKRF, NKTR, NME1, NOC3L, NOLC1,
NOM1, NONO, NOP10, NOP2, NOP56, NOP58, NPM1, NSMAF, NUCLEOLIN, NUDT1, NUDT16L1, NUDT21, NUP155, NUP205, NUP210, NUP214, NUP88, NXF1, OAT, OFD1, OLA1, OPTN, P4HB, PA2G4, PABPC1,
PABPC3, PABPC4, PABPN1, PACS1, PAFAH1B2, PAICS, PAIP2, PAK1, PAK2, PAK3, PAK4, PAK5, PAK6, PCBD1, PCBP1, PCBP2, PCMT1, PCNA, PDAP1, PDCD10, PDCD5, PDCD6, PDCD6IP, PDHB, PDIA3,
PDIA6, PDLIM5, PDXK, PEBP1, PEF1, PELP1, PFKFB3, PFKL, PFKP, PFN1, PFN2, PGAM2, PGAM5, PGK1, PHB1, PHB2, PHGDH, PI4KA, PICALM, PIK3C2A, PIK3CA, PIK3CB, PIK3R1, PIK3R2, PIK3R3,
PIP, PKM, PKP1, PLA1A, PLEC, PLOD1, PLOD3, PLP2, PLRG1, PLS3, POF1B, POFUT2, POLR1A, POLR1B, POLR1C, POLR1E, POLR1F, POLR1G, POLR2A, POLR2C, POLR2E, PON2, POTEKP, PPA1, PPIA,
PPID, PPM1A, PPM1B, PPP1CA, PPP1CC, PPP1R12A, PPP2CA, PPP2CB, PPP2R1A, PPP2R2B, PPP3CB, PRDX1, PRDX2, PRDX3, PRDX4, PRDX6, PRH2, PRKAA1, PRKAG1, PRKAR2A, PRKCB, PRKCI, PRKCZ, PRKDC, PRKN,
PRMT1, PRMT5, PRPF19, PRPF38B, PRPF39, PRPF4, PRPF6, PRPF8, PRPH, PRPS2, PRRC2C, PSMA2, PSMA5, PSMA6, PSMB1, PSMB2, PSMB3, PSMB5, PSMC3, PSMC4, PSMC6, PSMD11, PSMD13, PSME3, PSMG1,
PSMG2, PSPC1, PTBP1, PTCH2, PTGES3, PTPN1, PUF60, PURA, PWP1, PXK, PYGL, QARS, QKI, QPCT, RAB10, RAB11B, RAB11FIP5, RAB15, RAB1A, RAB33B, RAB35, RAB39A, RAB3GAP2, RAB5C, RAB7A,
RAB8A, RAC1, RAC2, RAE1, RALY, RANBP2, RANBP6, RANBP9, RANGAP1, RAP1B, RAP2B, RASSF1, RASSF5, RBBP4, RBBP6, RBM10, RBM12, RBM12B, RBM14, RBM15, RBM15B, RBM22, RBM28, RBM3, RBM34,
RBM39, RBM4B, RBMX, RBMXL2, RCBTB1, RCC1, RCC2, RCN2, RDX, RFC1, RFC2, RFC4, RFC5, RGS3, RHOG, RHOJ, RHOQ, RIPOR1, RNH1, RNMT, RNPS1, RO60, ROCK1, RPA1, RPA2,
RPA3, RPF2, RPL10, RPL10A, RPL10L, RPL11, RPL12, RPL13, RPL13A, RPL14, RPL15, RPL18, RPL18A, RPL19, RPL21, RPL22, RPL23, RPL23A, RPL24, RPL26L1, RPL27, RPL27A, RPL28, RPL29, RPL3,
RPL30, RPL31, RPL34, RPL35, RPL35A, RPL36, RPL37A, RPL38, RPL4, RPL5, RPL6, RPL7, RPL7A, RPL7L1, RPL8, RPLP0, RPLP0P6, RPLP1, RPLP2, RPN1, RPN2, RPS10, RPS11, RPS13, RPS14,
RPS15, RPS15A, RPS16, RPS17, RPS18, RPS19, RPS2, RPS20, RPS23, RPS24, RPS25, RPS26, RPS3, RPS3A, RPS4X, RPS4Y1, RPS5, RPS6, RPS7, RPS8, RPS9, RPTN, RRP1, RRS1, RSL1D1,
RSU1, RTCB, RTRAF, RUVBL1, RUVBL2, S100A11, S100A16, S100A2, S100A8, S100A9, SAFB, SAFB2, SAG, SAMHD1, SAR1A, SCRIB, SCYL2, SDC3, SDHA, SDHB, SEC22B, SEC23A, SEC23B, SEC24A, SEC24B,
SEC24C, SEC61A1, SEC61B, SEPTIN2, SEPTIN9, SERBP1, SERPINB13, SERPINB2, SERPINB3, SERPINB4, SERPINH1, SET, SF1, SF3A1, SF3A3, SF3B1, SF3B2, SF3B3, SF3B4, SFN, SFPQ, SHC1, SHC2, SHMT1, SIPA1,
SLC16A1, SLC25A1, SLC25A13, SLC25A3, SLC25A5, SLC25A6, SLC3A2, SLK, SMAP2, SMARCA4, SMARCB1, SMARCC1, SMARCC2, SMC1A, SMCHD1, SMYD3, SNAP23, SND1, SNRNP200, SNRNP27, SNRNP70, SNRPA, SNRPB, SNRPC, SNRPD1,
SNRPD2, SNRPD3, SNRPE, SNRPF, SNRPG, SNU13, SP1, SPG7, SPIN1, SPIN3, SPINDOC, SPTAN1, SPTBN1, SQSTM1, SRC, SRI, SRP14, SRP9, SRPX, SRRM2, SRRT, SRSF1, SRSF10, SRSF11, SRSF2,
SRSF3, SRSF4, SRSF5, SRSF7, SRSF9, SSB, SSBP1, SSR4, ST13, STBD1, STIP1, STK3, STK38, STK38L, STK4, STMN1, STOM, STON2, STRAP, STRBP, STX4, STXBP3, STXBP5, SUB1, SUMO1,
SUMO2, SUPT16H, SUPT5H, SYNCRIP, TAB1, TAF15, TAGLN2, TARDBP, TARS1, TBC1D15, TBC1D2B, TCOF1, TCP1, TECR, TEFM, TENM3, TEX10, TF, TFAM, TFG, TFRC, TGM1, TGM2, TGM3, THOC6,
THRAP3, TIA1, TIAL1, TIMM50, TK1, TKT, TLN1, TMC1, TMED10, TMEM160, TMOD3, TMPO, TNKS, TNRC6B, TOP1, TPI1, TPM3, TPM4, TPR, TRA2A, TRAP1, TRIM21, TRIM28, TRIM41, TRIM45,
TRPV4, TSLIG3A, TSR1, TSR2, TTBK2, TTC9C, TTLL12, TTN, TUBA1A, TUBA1B, TUBA1C, TUBA3C, TUBA4A, TUBA8, TUBB, TUBB1, TUBB2A, TUBB3, TUBB4A, TUBB4B, TUBB6, TUFM, TUT4, TXN, U2AF1,
U2AF2, U2SURP, UBA5, UBA52, UBASH3B, UBB, UBC, UBD, UBE2L3, UBE2M, UBE2N, UBR5, UNC80, USP15, USP19, USP24, USP39, VAPA, VAPB, VASP, VCL, VDAC2, VIM, VPS26A, VPS28,
VPS35, VSIG8, VTN, WASL, WBP2, WBP4, WDFY3, WDR11, WDR26, WDR45B, WDR48, WDR5, WDR6, WDR62, WDR77, XPNPEP3, XPO1, XRCC5, XRCC6, XRN2, YAE1, YBX1, YBX3, YES1, YLPM1,
YTHDC2, YTHDF2, YWHAB, YWHAE, YWHAG, YWHAH, YWHAQ, YWHAZ, ZC3H4, ZC3HAV1L, ZCCHC8, ZNF207, ZNF326, ZNF510, ZNF638, ZRANB2, ZW10, ZYX
